Organism: Sus scrofa
Source: Gene Ontology annotations
Aspect: molecular function
Evidence codes: IBA biological aspect of ancestor; IEA electronic annotation

Genes annotated directly (1):
- ITPA (inosine triphosphatase): enables, IBA; IEA

GO term: dITP diphosphatase activity
Catalysis of the reaction: dITP + H2O = dIMP + H+ + diphosphate.
Identifier: GO:0035870
Synonyms: 2'-deoxyinosine-5'-triphosphate pyrophosphohydrolase activity; deoxyinosine triphosphate pyrophosphatase activity; dITP pyrophosphatase activity
Parent terms: is a nucleoside triphosphate diphosphatase activity
